Gene list: p1 part of the pararubral nucleus
Species: Mus musculus
Database: Enrichr library Allen Brain Atlas
Set type: genes expressed above or below the brain average in a brain structure
Resource: http://www.brain-map.org/

Up-regulated or higher (301):
REG1B, Slc6a16, ZNF275, Cd3g, Nrip2, Bcas1, Or4k1, Gtf3c6, Fam184a, Fscn3, Tubb4a, Sacm1l, Lrrc3b, Teddm1a, Slc6a19, Magohb, Unc5b, Klhl1, Nedd9, Stam, Nr2e3, Tcerg1, Drc11, Sncg, Thada,
Mark4, Kntc1, Vwc2, Ergic2, Angptl1, Ces5a, Sgms1, Clcf1, Ptger2, Slc6a3, Tbc1d10b, Vav2, Rassf4, Dnaaf19, Antxr1, Pcdh9, Trim8, Ints4, Chrnb3, Nsun4, Fam162a, Nsmaf, Hps3, Gprc5c, Foxa1,
Cnst, B3gat3, Nap1l4, Abraxas2, Zfp14, Usp39, Agtr2, Plekha8, Batf3, Il33, Fam98c, Stard9, Il1rl1, Ret, Fgf16, Qrsl1, Rap2c, Acadl, Kcns3, Uspl1, Ostm1, Iscu, Edn3, ZNF519, Ptgs1,
Lsm5, Tekt4, Fcf1, Tnfsf14, Ttll10, Th, Prpf40b, Eya3, Fbxw10, Kcng4, Mrm3, Cmklr2, Timm8a1, Fnip2, Itgae, Cntnap4, Ccdc27, TAS2R16, Tmprss3, Ttf2, Tektl1, Ankrd34b, Alk, Morc4, Upf2,
Yars1, Alg9, Exd1, Fam81b, Shd, Aldh1l1, Slc10a1, Mfsd6l, Slc18a2, Bbs4, Iqcj, Chrna4, Lsamp, Iars2, Rfk, Copg2, Slc39a13, Aldoc, Cenpm, Cfap251, Ptpn7, Il6ra, Pptc7, Ercc6l, Ydjc,
Sp1, Gch1, Grhl2, Mrpl18, Atic, Lss, Il9r, Mif, En1, Micos10, Angptl3, Arhgap29, Atp5pf, Ube2v2, SLCO1B3, Tonsl, Pde7a, Slc4a9, Prss21, Pdcl3, Coq7, Gltpd2, Mrpl21, Slc37a2, Tlr3,
Surf2, Postn, Spsb2, C12ORF5, Esrrg, Recql, Dbx1, Eif2b3, Taf5, Pcdhb3, Pigl, Srpx, Nt5e, Pdcd2, Slc25a41, Slc9d1, Mageh1, Pitx2, Esrrb, Selenov, Chaf1a, Rnpep, Adgrv1, Mrpl19, Amtn,
Ppie, Ppm1n, Col11a1, Rasl11a, Klk10, Batf, Ppp3r2, Rhoq, Htr2b, Tspan12, Lix1, P2rx5, Spp1, Zyg11a, Kcnd3, Ccdc89, Gucy2c, Mto1, Rnf13, Glrx5, Ubxn8, Asb14, Phactr2, Invs, Plb1,
Hectd3, CYP2F1, Crebzf, Gkap1, Pcdhb4, Sv2c, Tubgcp3, Npas1, Stk39, Ndufa3, Ripk3, Tacc3, Ovca2, Capza1, Gfra4, C8ORF76, Slc22a5, Fndc5, Vps4b, Ang, Cnksr1, Otoa, Nlrp12, Lamtor2, Bnip2,
Ntn1, Glrx, Blmh, Bpifb3, Surf6, Isl2, Tspan2, Nanos3, Timcc, Hmx3, Ifitm3, Vps11, Or51b6, Pcdh11x, Cryab, Dio1, Clptm1l, Adam30, Or5a1, Cryba4, Kbtbd3, Poc1b, Letmd1, Slc45a2, UGT1A4,
Tdp1, Tfr2, Rchy1, Slc10a4, Mob2, Trnt1, Clgn, Tmem81, Adss1, Il22ra1, TMEM110-MUSTN1, Igsf10, Mtor, Mbnl1, Mad2l1, Tgfbr1, Gem, Spn, Adam28, ZNF395, Sfn, C1ql2, Dnpep, Setx, Drd2,
Slc39a14, Ddx47, Tcf7l2, Rab30, Ntsr1, Ddc, Exosc4, Pou4f1, Mttp, Pdcd1, Isg20, Ticam1, Itprid1, Slc45a1, Entpd5, Sack1d, Nme5, F2r, Tex13b, Kbtbd4, Opalin, Phospho2, Hsdl1, Cgn, Slc45a3,
Rassf6

Down-regulated or lower (300):
Abcb7, Acer1, Ccr10, Actn2, ADH1C, Adra2a, Aebp1, Alkbh1, Alox12, Alpi, Angel1, Aqp2, Arhgef26, Arid5a, Arl15, Armc3, Aste1, Asxl3, Atp10b, Atp2c1, Atp2c2, Atp4b, B3gnt2, Bcdin3d, Bcl2a1a,
Bcl2l10, Bcl2l11, Bdh2, Bdkrb2, Boll, Bsnd, C11ORF86, C11ORF96, C15ORF43, C1ORF162, C1ORF50, C1qtnf3, C2ORF61, C2ORF80, C2ORF81, C2ORF82, C3ORF30, C6ORF211, Cacna1s, Calhm4, Calhm6, Calml4, Ccdc146, Ccl22, Cct6b,
Cd28, Cd300e, Cd38, Cd70, Cdx2, Cel, Cep192, Cep350, Cep57, Cfi, Chst9, Ciao3, Clec4n, Cnot8, Coq4, Creb3l2, Cripto, Crispld1, Cryz, Csf3, Cxcr1, CXORF66, Cyp24a1, Dars2, Ddn,
Def6, Dgkk, Dmrtb1, Dnajb13, Dnajc19, Dpp3, Dpyd, Dusp18, Ecm2, Ednrb, Egfr, Elmo3, Elp4, Ermap, Eya2, Fbn1, Fiz1, Fndc3b, Foxi3, Foxr1, Foxs1, Frmd6, Fuz, G6pc2, Gab3,
Gabra2, Galnt4, Galnt7, Gbp4, Gcat, Gimap6, Grxcr2, Gzma, Habp2, Has1, Hdac10, Hormad2, Hoxc10, Hoxc13, Hoxd13, Hp, Hpx, Hs1bp3, Hscb, Hsd11b2, Hspb1, Htr3a, Htr5a, Ifit1bl2, Igfbp3,
Il18, Il21r, Il5, Il7, Ildr1, Iqcf5, Islr2, Izumo1, Kcne5, Kcnk18, Kcnmb1, Kcns2, Kirrel2, Kmo, Layn, Ldlrad3, Lgi4, Lhx6, Lipc, Loxl4, Lpar5, Lrrc18, Lrrc23, Lrrc36, Lrrc66,
Lrriq3, Ly6g5c, Ly96, Map3k15, Gck, Mgat4a, Mill2, Miox, Mis18bp1, Mllt10, Mmp8, Morn2, Mpped2, Mpzl1, Mrc2, Msn, Mstn, Mucl3, Myl2, Myo1e, Myo7a, Myorg, Myoz1, Mzf1, Nck1,
Ndp, Nid2, Nlrp3, Nol4, Npr1, Nr3c1, Nras, Ntrk1, Nup37, Or13a1, Or13j1, Or1l8, OR1S1, Or2t1, Or2t6, Or4d5, Or51a7, Or5i1, Or8i2, Osbpl1a, Otor, Pabpc4l, Pcdhga3, Pcdhga7, Pcdhgb2,
Pcdhgb7, Pdlim4, Pdzrn3, Pla2g2f, Pnlip, Pnpla1, Pnrc2, Pof1b, Polr2g, Ppil6, Prkaa2, Prkd3, Prpf3, Prss22, Prx, Psmd8, Ptpmt1, Pus3, Rangrf, Rasl10a, Rbbp8, Rbm39, Rbmx2, Rbpms, Rem2,
Rgmb, Rilp, Rnf169, Rs1, Rtel1, Rtl4, Runx3, S100a13, S100a6, Sack1a, Sap18, Cd36, Scnn1a, Sdr42e1, Serinc4, Serpinb11, Shbg, Shisa2, Skap1, Slc12a4, Slc16a7, Slc17a4, Slc22a6, Slc24a1, Slc25a18,
Nat2, Slc44a4, Slc68a1, Slc6a14, Slco4c1, Smad3, Smpx, Snai2, Spata1, Spata21, Spef2, Sphk2, Sptlc3, Sstr5, Steap3, Stk26, Taar6, Tagln2, Tbpl2, Tbx4, Tcp11l2, Tekt5, Thbs2, Tm2d2, Tm4sf4,
Tmem100, Tmprss11f, Tnrc18, Tomm40, Trdn, Trib1, Trim42, Trpv2, Ttll3, Txnip, UGT2B7, Ulbp1, Vasn, Vegfc, Vip, Vsig10, Vsig10l, Vwa3b, Yipf7, Zfand2b, Zfp474, Zfpl1, Zfyve26, ZNF184, ZNF446
